Gene set: Suppressive regulatory T cell_Liver_Human
Species: Homo sapiens
Database: Harmonizome dataset CellMarker Gene-Cell Type Associations
Description: Suppressive regulatory T cell cell from Liver tissue from Human (CellMarker)
Set type: cell type
Association: gene-cell type associations by data aggregation
Measurement: association by data aggregation

Genes (14):
LAYN CCR8 IL2RA TNFRSF18 ENTPD1 TNFRSF4 ICOS TNFRSF9 FOXP3 TYMS CXCL13 TIGIT PCLAF CTLA4
